histone reader activity
Homo sapiens, Harmonizome dataset GO Molecular Function Annotations 2025

Link: http://amigo.geneontology.org/amigo/term/GO:0140566
Set type: molecular function
Association: gene-molecular function associations from curated gene annotations
Measurement: association by literature curation

Genes (29):
MDC1 SPNS1 BRD1 PIH1D1 THAP7 ZZZ3 BRD4 TAF1 USP15 ZZEF1 CHD1L TONSL UIMC1 CCDC38 ZCWPW1 BRDT BRD2 RNF169 PHF14 MSL3 TP53BP1 STK38 ING3 BRCA1 DNAJC2
HDGFL2 MPHOSPH8 BARD1 YEATS2
